Organism: Canis lupus familiaris
Source: Gene Ontology annotations
Aspect: molecular function
Evidence codes: IBA biological aspect of ancestor; IEA electronic annotation

Genes annotated directly (4):
- SSTR1: enables, IEA; IBA
- SSTR2: enables, IEA; IBA
- SSTR3: enables, IEA
- SSTR5: enables, IEA; IBA

GO term: somatostatin receptor activity
Combining with somatostatin to initiate a change in cell activity. Somatostatin is a peptide hormone that regulates the endocrine system by signaling via G protein-coupled somatostatin receptors. Somatostatin has two active forms produced by proteolytic cleavage: a 14 amino acid peptide (SST-14) and a 28 amino acid peptide (SST-28).
Identifier: GO:0004994
Synonyms: GHIH receptor activity; growth hormone-inhibiting hormone receptor activity; somatotrophin release inhibiting factor receptor activity; SRIF receptor activity; SST receptor activity
Parent terms: is a neuropeptide receptor activity
